# positive regulation of signaling

Organism: Bos taurus
Source: Gene Ontology annotations
Aspect: biological process
Further genes annotated only to more specific terms: 960
Evidence codes: IEA electronic annotation

Any process that activates, maintains or increases the frequency, rate or extent of a signaling process.

Genes annotated directly (3):
- FGFR4 (fibroblast growth factor receptor 4): involved in, IEA
- ERBB4 (erb-b2 receptor tyrosine kinase 4): involved in, IEA
- HTR6 (5-hydroxytryptamine receptor 6): involved in, IEA

Identifier: GO:0023056
Synonyms: positive regulation of signalling process
Parent terms: is a regulation of signaling; is a positive regulation of biological process
Regulates: positively regulates signaling
Child terms with annotated genes: positive regulation of receptor recycling (6); positive regulation of signal transduction (881); positive regulation of hormone secretion (49); positive regulation of synaptic transmission (52); positive regulation of Wnt protein secretion (1)
